Organism: Mus musculus
Source: Enrichr library MGI Mammalian Phenotype 2017
Set type: genes associated with a phenotype

Genes (38):
- Abcb4 (ATP-binding cassette, sub-family B member 4)
- Amer1 (APC membrane recruitment 1)
- Cav1 (caveolin 1, caveolae protein)
- Chad (chondroadherin)
- Col12a1 (collagen, type XII, alpha 1)
- Col1a1 (collagen, type I, alpha 1)
- Col1a2 (collagen, type I, alpha 2)
- Csf1 (colony stimulating factor 1 (macrophage))
- Csf1r (colony stimulating factor 1 receptor)
- Ctsk (cathepsin K)
- Cyp19a1 (cytochrome P450, family 19, subfamily a, polypeptide 1)
- Dmp1 (dentin matrix protein 1)
- Eif2ak3 (eukaryotic translation initiation factor 2 alpha kinase 3)
- Enam (enamelin)
- Fgf23 (fibroblast growth factor 23)
- Fig4 (FIG4 phosphoinositide 5-phosphatase)
- Fos (Fos proto-oncogene, AP-1 transcription factor subunit)
- Foxn1 (forkhead box N1)
- Ghr (growth hormone receptor)
- Gnptab (N-acetylglucosamine-1-phosphate transferase, alpha and beta subunits)
- Ighm (immunoglobulin heavy constant mu)
- Jak1 (Janus kinase 1)
- Mmp2 (matrix metallopeptidase 2)
- Notch2 (notch 2)
- Ostm1 (osteopetrosis associated transmembrane protein 1)
- Pcolce (procollagen C-endopeptidase enhancer protein)
- Phex (phosphate regulating endopeptidase homolog, X-linked)
- Phospho1 (phosphatase, orphan 1)
- Ppard (peroxisome proliferator activator receptor delta)
- Rrm2b (ribonucleotide reductase M2 B (TP53 inducible))
- Sh3bp2 (SH3-domain binding protein 2)
- Slc4a4 (solute carrier family 4 (anion exchanger), member 4)
- Sost (sclerostin)
- Sqstm1 (sequestosome 1)
- Terc (telomerase RNA component)
- Thra (thyroid hormone receptor alpha)
- Tnfrsf11b (tumor necrosis factor receptor superfamily, member 11b (osteoprotegerin))
- Wwox (WW domain-containing oxidoreductase)

Set: MP:0003797 abnormal compact bone morphology
